# MZ in posteroventral (inferior) parietal cortex

Organism: Homo sapiens
Source: Harmonizome dataset Allen Brain Atlas Prenatal Human Brain Tissue Gene Expression Profiles
Set type: tissue
Association: gene-tissue associations by differential expression of gene across tissues
Measurement: gene expression by microarray

High expression (946):
CAPN8, FAM25A, PRAME, AKR1C6P, IZUMO1R, CRNN, AADACL3, IPO4, CAPN15, DLX4, ARHGAP33, TTYH3, LENG8, DUSP8P1, SACK1H, FGF21, ITGA5, ZNF750, LRRC7, VAMP2, CIC, ZSWIM8, DCAKD, LZTS1, AKR1D1,
LOC645937, TMEM119, C1orf21, MEX3D, MIER2, SHANK1, KRTAP10-10, PEX6, SAMD1, KIR2DS4, MLLT6, LINC00304, CSF2RB, HDAC5, OR2T34, PDZD4, OR5I1, ZNF681, CCN5, LAMB2P1, FLJ13744, OR2W5, OTUD6A, RNPC3, ACKR5,
SNAI3-AS1, DGAT2L6, NOA1, LY9, C8orf74, RABL6, CAPN10, MAP3K10, MIB2, C1QTNF4, ATXN3L, ZNF254, CIMIP7, ASPNAT, LINC02693, TTBK1, MTSS2, TLR9, OR10J5, CCDC97, GP1BB, MKNK2, CAPN11, BCORP1, ZNF358,
RNF126, NOL6, ZNF66, FAM13A, TMEM120B, CD27-AS1, SPEG, COL10A1, USH1G, PRICKLE4, OR51A7, IL22RA2, AOC1, LRRC37A6P, ZKSCAN8, BCL6, SARM1, MSLN, ZNF787, PARP10, SF3A2, FOXE3, LGALS13, FBRSL1, FAM168B,
SLC25A3, TRIM35, SIM2, ZNF141, ZNF430, LINC01144, MCF2L, MIR600HG, PRICKLE3, LOC113230, CASC3, OR8I2, CDK18, AGRP, IL4I1, BAG6, NPAS1, RAB43, CACNA1H, HDGF, POLRMT, OR5L2, H1-6, GHDC, TBC1D16,
ZNF91, SPRR1B, SCRIB, ZXDC, CROCC, KRTAP13-1, IQCN, FAM167B, TMPRSS9, OR4P4, MAP3K11, HCN2, CRCT1, MYOG, NXPH4, ATF5, EXOC3L1, ZNF157, NPIPB8, GOLGA2P10, B4GALNT4, MPRIP, POM121L12, SLC52A1, ZNF117,
DEFB135, LINC00442, OR4D6, ZMIZ2, PROX2, CSN1S1, HMGCS2, DLX3, BSN, PER2, ZNF962P, PBOV1, ZNF675, FBRS, LRP3, FOXE1, GAREM2, WDR13, ZNF736, FIZ1, ZNF496, NOS3, KRT80, MBD3, HECA,
KRTAP2-1, NPIPB5, DVL1, CDK15, DCHS1, EBF4, PCK1, ZNF655, SERPINA6, LCE4A, TRAF7, DLL4, IQSEC3P3, CUX2, S100A12, TMEM86B, ELMOD3, HTR3C, WTIP, LOC730110, LOC100130856, TDRD7, ZNF512B, FAM53B, BEST2,
ABCA12, LOC100287869, NUMBL, LINC02897, ZNF85, SBF1, FOXI1, CYP11B1, KRTAP19-8, OR4F3, MCUR1, LARP1BP1, SPACA3, DENR, FAM117B, LOC648987, LOC100130264, CAMSAP3, ZNF296, LOC284412, DLGAP3, ZNF597, PRR21, NPY6RP, ZNF708,
GABRR3, MTND4P12, FIRRE, OR13C4, ZNF714, NINL, SPRR3, BPIFA1, CDC42EP5, WIZ, SLC14A1, MGAT5, CILP2, PACS2, MNT, FHIP1A, TPGS1, ANKRD24, CIMAP1D, OR5AC2, ZNF429, URB1, RAC3, LOC439951, MICAL1,
MAMSTR, ALX1, KCNV2, LCE3E, PLIN4, ARHGAP1, ZNF208, SH2B2, DCAF12L2, FABP7, LOC100128288, PLAC4, DMTN, RGPD8, RBM15B, TTTY13, OR6C74, MAPK8IP2, ZNF737, LOC285074, GLYATL3, SHANK3, PTPN23, OR2T6, GNA11,
LINC02908, MCM3AP, MYO15B, NIBAN2, NHSL3, ZNF592, SERPINF2, PKN1, BRDT, TTC3, ANKRD23, POLR2A, ZNF726, IGSF23, SSBP4, ZNF730, TENT4A, SLC25A53, RNF31, RPL27A, LDB3, ZNF524, RBBP4P1, ZNF826P, RHPN1,
GJA4, MUS81, CD79A, CRYBA4, GGT1, LINC00294, SAMD14, LMOD1, OR10W1, CCDC177, DUSP8, LDLRAD4, LINC00602, LOC339059, SLC35G5, ZNF595, ESRRA, KDM2A, LOC100131479, KIF12, CRIPAK, ADRA2C, TAF10, ZC3H7B, CA5A,
BICD2, ZNF600, PPP1R3F, TAS2R31, TNXB, ZNF92, ZBTB47, SEPTIN4, TNS2, GFI1B, NPIPA5, VASH1, KCNJ15, WDR44, REXO1, FITM1, ZBTB7A, IRAK2, GPR179, PSMG3-AS1, SEMA6B, CBX7, PEDS1-UBE2V1, LOC644450, ZNF56P,
FAM124A, GMIP, GATAD2A, SLC4A7, GJC2, ZNF124, LOC100129852, ADAMTS7P3, LTBR, MGC27345, HSPC081, CCDC85C, NPDC1, RIPOR1, FSCN2, ZNF746, CELA1, NKX2-3, MSL1, EGR1, RAB39A, PTPN22, GAB2, NPIPA3, C10orf62,
MEFV, IL17A, CALHM3, ANO7, HR, TMEM88, RBM38, RGS5, MINK1, ZDHHC8, ITIH6, LOC100129455, HOXA9, SLC25A42, CDKN2A-AS1, ORM1, KRABD3, PPP1R16B, LSS, GPSM3, EVL, SIDT2, ALG9, F2RL3, KREMEN1,
SMAD7, JPH4, ZNF833P, KANSL1L, SLC38A11, SPINK7, HEYL, OBSCN, HSDL2-AS1, ZNF492, OR2D3, TMEM151A, PSG9, ZNF300, TCL1A, ICOSLG, FOXS1, OR5K4, MAFF, MLXIPL, REPIN1, ADAMTS10, LINC01191, CNNM1, BTNL8,
VENTXP1, BMP15, ZNF479, TAS2R43, RNPEPL1, OR4A15, SLC25A6, WFDC21P, PLA2G5, ZNF223, FREY1, NANOS2, WFIKKN1, SLC45A3, HBBP1, B3GNT6, IMPDH1, MIXL1, EBF2, HSF1, IHO1, ANKRD13B, CYB5R3, SP2, POLM,
HAMP, BCL2, TEX13B, HDAC4, SYDE1, LINC00907, KIF26A, MYBBP1A, DAZAP1, OR5AP2, ZNF43, RPL22, CASS4, BCR, ZNF728, KRTAP13-4, PML, SPNS2, C18orf15, UPK2, CCDC120, ZNF846, ATXN7L2, BRSK1, NPBWR2,
SRF, LILRA6, PLCXD1, ARHGAP4, LOC440311, CAGE1, SNAPC4, TRIM28, ZBTB5, BPIFB2, SLC22A23, CD70, SF3B4, PLEK2, CD4, AIM2, SLC22A11, ZNF853, C1QTNF7, AQP7P1, TEX55, IPO5, OTOR, PALM, SLC34A3,
SPRR1A, PES1, DUX4L3, CCDC71L, PHC1, AGAP2-AS1, BSPH1, FLJ33534, RALGAPB, NSMF, MUC16, KCTD15, CD52, HGS, DEFA3, RBMX2, LIN28A, ACD, MTCL1, IL32, TMPRSS11E, SERPINA11, ADCY1, DEFB126, MUC6,
CRACD, GOLGA2P5, PGBDF, ARHGAP42, CENPB, SH2D7, ANO9, MAP2K2, HSFY1, LCE1E, XDH, TBX5, MIEF2, LOC100129291, LOC340085, POFUT1, PHF2, OR5B21, EGFL8, NPW, RAX, PRR25, TATDN2, AQP8, LRRC24,
MUC3A, SAG, CIROZ, CCM2L, CLEC12A, OR2T12, ZNF733P, CBFA2T3, SPN, GPR183, HELZ2, FAM187B, GTF2H4, AADAC, FGG, SIRPG, SBK1, CYP11B2, MRGPRE, CDK5R2, PPP1R16A, KRTAP25-1, OR13F1, HNF1A-AS1, DGAT1,
PADI4, TNF, CD1A, GATD1, LRRC14, FOXD2-AS1, CLDN15, RAPGEF1, LOC346329, BET1L, RPS15, C2CD4C, UBXN1, NCKAP5L, DAPK1, KRTAP4-11, GRIP1, TAS2R8, OPTC, NBPF11, TNFRSF9, NUDT16, HNRNPU, RERGL, FRAT1,
NBPF10, GPR3, KDM4B, SIRPD, PRELID3A, ADGRG2, LETR1, FBXL8, AGPAT3, S100Z, KLF13, UBE2O, TAF3, OR4A16, GDF11, DTX4, PCDHB19P, SRRM3, CEP290, USHBP1, THBD, ZNF761, EXOSC1, SNAI3, HIC2,
OR5K3, KLK3, RCOR2, GZMM, ZNF880, LARGE2, VARS2, LIF, MASP2, JPH1, NLRP4, FSIP2, SPATA9, OR8K1, PCDHB17P, RTN4RL1, BMP8B, LBX1, MTHFR, SMG5, LOC619427, PGLYRP4, CSNK2A2, CA4, CPA5,
TSPEAR-AS2, SOX12, SIRPB1, LILRP2, TIPARP, SH3PXD2A, ACTN2, OR56B1, H1-7, TCOF1, SHANK2-AS3, MN1, TAFA5, ZNF738, MBD3L3, FAM215A, ASB4, ZFTA, LHFPL5, ZNF840P, PCNT, ZSWIM4, ZC4H2, NFASC, SIPA1L3,
ALOX15, CARMN, ARMC6, RSBN1L, KLHL15, FAM47B, CSPG4, CBY2, EMID1, NDUFAF2, DSC1, NPIPB15, AHSP, TBX3, ZNF142, CXorf65, LEKR1, SCAF1, GDF7, TMEM255B, GOLGA6L1, XYLT1, LRRC3C, DNAAF8, HGC6.3,
FAM13A-AS1, OR51Q1, LOC401480, ICOS, LTBP4, PROKR1, SOX15, OR2B11, JOSD2, GYPA, MPEG1, LILRA1, NBPF3, TIMD4, CCDC69, MARK2, CPLX2, BPI, LYG2, TRIM40, RSKR, DDX11L2, ZNF775, OR10A4, ORMDL3,
SERPINA3, RDH16, SLC9A3, OR52N4, SHISA7, MLXIP, KRT76, CHIA, SCGB3A2, IGF2, CTXN1, ADGRF2P, ZNF468, TCF21, CERS4, ZNF467, ZNF680, ABCA8, GP6, OGDH, MAML3, ZNF99, PRR15, IGFALS, PP14571,
LIPH, PTPN2, VWA7, ERBB4, RASD2, FURIN, C11orf21, PLXNA4, LOC729683, TSC2, FIBCD1, ACTL7B, RANBP10, OPN4, LY6G6F, ANKH, RNF10, NKX2-5, TAT, KCNQ1, GDF3, PHF12, TAAR6, MFSD2A, TBC1D13,
SIX6, NLRC5, DTNB, NPIPB4, LRRC41, PHGR1, CAPN5, ATAD3C, TSPAN10, TBATA, ZPBP2, TMEM213, LPAR6, FARP1, SYT2, ARHGEF18, ADCY4, SPIRE2, LOC441268, YDJC, MAMDC4, NOXA1, TRABD, MAGEB1, NPHS2,
ZNF813, CYP4F2, GFRAL, PDZK1IP1, HOXA7, CTF1, B4GALT2, OMD, VSIR, TAS2R39, INHBC, DENND4B, MCM3AP-AS1, ARHGEF35, WNK2, IRS1, G6PD, WBP1, PRB4, TUBA1B, OR2A2, GZMH, ORM2, ZCCHC14, FGR,
FCGR2A, PDPK1, ADAM12, EIF3L, KCNH2, KCNK15, SCGB1A1, PLEKHH1, GAB4, RPL28, FGD1, ITCH, CACNA1I, OR8G1, KRTAP5-1, ZNF652, GRIP2, IRF4, GPR37L1, FUT3, ALOXE3, CROCCP3, JMJD1C-AS1, MC5R, DOK5,
PPP1R12C, RPS4X, EZHIP, SLC67A1-AS, PTMS, LETM1, FAM180A, DDX10P2, KLHL4, FLNC, RPL13A, HBM, NUTM2F, FLJ31715, PANX2, VN1R10P, LOC157562, FLJ36848, IGLON5, WDR87, FGF8, SNX15, MICALL1, PIDD1, NLRP1,
ZNF490, GATA4, PCDHB1, DCHS2, DNAJC30, LCE1A, TAS2R50, LRP6, CCL8, CSTA, MAN1B1, CIDEB, SFTPB, LEF1-AS1, BAHCC1, POLR1B, ZNF552, ZNF205, CSNK1G2, SDK2, RPL23A, F8A1, CACNA1A, FBXO41, CNOT6,
ADH1C, VAX2, OR10G4, ARHGAP15, HNF4A, XRCC1, CRAMP1, LOC440461, CFP, SIGLEC14, FBXL6, NOP53, ZFP69B, CFHR3, CLEC4M, SRC, TRPC5OS, CTRB2, C19orf25, CRTC1, CHD3, ZNF107, OTUD6B, TIMM50, RC3H2,
LCN1, IFNLR1, HELT, OR9G9, SLFN12L, CCDC163, NMUR2, ADAM6, KLHL30, OR13J1, KRT81, SERPINB10, LMOD2, NUTM2E, LINC00205, NBPF8, FLJ38379, EIF3H, PCDH11X, NF1, OR2A14

Low expression (436):
PDHB PTPRA TTC19 TM2D1 GNPDA1 SFMBT1 TSPAN3 APMAP MAP2K1 METTL15 KLHL12 NIPAL3 ARMC9 TCTN3 LPCAT1 SPTSSB CAMKMT TTI2 STK36 ZCCHC9 SLC71A1 TXNDC11 SMYD3 TRMU SELENOF
SLC71A3P PAAF1 ARL6IP1 PLCH1 FEN1 PIGH TAF12 HCCS SURF4 PPT2 DGLUCY SLC7A4 SAXO2 RPAP3 LRPAP1 CC2D1B CNDP2 NUDT7 PIK3CB ZNF582 DCAF17 LYRM9 SPTSSA PTGR1 VAV3
AUH EXOSC7 SPTLC1 RSPH1 INPP1 CTSLP6 ZFYVE21 CROT EML2 DNAJC10 P4HA1 NUDT12 BCKDHB RPN1 SLC25A45 APOOL APLP2 TMEM161A MRPS9 CTSL METTL1 LOC154761 ODAD3 DHDH RTKN2
FAF2 AVL9 NTPCR MTRF1 PAWR GCAT TMED10 WDR11 NUBPL ZNF287 ZNF438 CPOX NDN SOCS2 KLHDC9 PIGT TTLL4 LMAN2 POLR2C RNF13 TLK1 INCENP ZFP2 MIPOL1 BTN2A3P
EMC7 WDR41 ARL1 RER1 FBXO3 ITM2C SLC15A4 CDS2 VPS36 GABARAPL2 VKORC1L1 ARHGAP5-AS1 NCEH1 TM7SF3 CLCC1 PIGB PEPD PARS2 SLC18B1 RTCB PLPBP TTPAL ZCWPW2 NDP MREG
LACTB PIGL FNDC3A PNPLA4 VANGL1 MLEC DNAJC13 SIL1 ZSCAN5A EGFEM1P DHTKD1 CYB561D2 IMPA1 TMED9 ZNF691 MYDGF KLHDC8B ZNF648 ZNF229 RRAGA KRT18 GTF2IP1 DEGS1 STXBP3 MAP2K4
PRUNE2 ALG5 ARF4 LUZP1 TMEM9B CTU2 TM2D2 B3GNT1 TEDAR VPS41 JKAMP SLC25A17 ARL8B LRRC23 AVPI1 SCCPDH MGMT TVP23C MRPL17 ZSCAN30 NPHP1 PACRG EID3 SLC2A8 LDHA
MAT1A CASD1 GTF2H3 PIGN SLC2A3 CHRFAM7A THAP6 COG4 MEST MRPS28 TIMMDC1 KRT18P65 MAEA ATP5PF KSR1 DHRS7B DMD INSIG2 POR CCDC47 DAD1 ZFAND6 TANGO6 IPCEF1 BDNF-AS
TOR1AIP1 UBL3 NPTN ME1 RPA1 BMP2K ZNF875 GLB1L FAM13C FGF7P6 ATP23 CCR3 GLT8D1 PLEKHB2 HIBCH MANBA PANK4 ZNF599 RASSF7 SRP54 ALDH4A1 RNF145 ANKRD42 TJAP1 TNFSF9
B3GLCT PPP2CA TMEM242 DKK3 FBXO30 FUT5 CDC50A LINC03124 SUMO3 OAT ATP1B3 LRP11 MANF ALKBH4 PGAM5 NMT1 PGAM4 IFT122 PSAP TMEM208 GET1 TMEM170A C8orf44 TMEM67 INTS5
DNAAF11 PTPRF TAF6L RAB30 TRIL FAM181A PCCB GSTM1 CYB5R1 SCOC DCT XBP1 NR1D2 TTC8 MPDU1 SAMD13 SPICE1 PLEKHA8 SPIN4 APP SERAC1 DCUN1D4 RYK ORAI3 ZNF391
PPT1 HSPA13 ZNF76 GEMIN5 CLEC4G MANSC1 SMIM19 PIGK CDK7 GP9 GK DPH6 BAG2 CFAP70 NDUFC2 TUBB8 ASH1L-AS1 LACTB2 ARPP19 EMC4 CPEB4 HAAO FXYD1 UHMK1 PIGP
RAB3GAP1 TP53I13 GCA NCF4 NOMO2 LMBRD1 GNPTG GCHFR FBH1 PRMT9 TAS2R14 CPEB1 SCN8A TRNT1 SRP14 SRSF5 BTD GEMIN8P4 NSUN4 DOLK MICU2 CTSL3P TRMT11 POLA2 EPN1
MAOB IRF3 MEGF10 PRKCG MTO1 CHMP4B NQO1 DDIT4 FNDC3B SMARCAL1 LOC646548 PSMB1 TERF1 SERF1A TRMT6 TPRA1 CCNYL1 KCNJ11 BBS4 NT5DC1 CEP83-DT NEK7 KRT8P45 LSAMP FEM1C
LRRC34 COQ2 SDF2 USP4 THOC6 GPHRB ZNF576 GJD4 AK4 ADGRB3 BSG FAM182B RASSF10 NUBP1 PGM3 BCAS3 NME5 UBL5 B4GALT4 TM2D3 MTCH1 TGDS DMKN SPDYE1 JUN
LOC100294033 KIAA1958 LDHC GABARAPL1 CGB2 TPMT PRDX1 DNPH1 C2orf92 NAA20 PPP1R21 RAB5A ADAMTS3 CRISPLD1 SPAG16 SGCE TEX30 CLDND2 GOLM2 CFC1 WDR45B SDCBP2 ZBTB3 POC5 FKBP14
ATP6AP2 SERPINE1 IFNGR2 TSPAN31 METTL3 MTFR1L SLC44A2 YWHAQ TOR3A TMEM231 PTGFRN SUCLA2 ASCC1 NDUFAF1 P4HB CCNA1 DNAJB1 TENT2 PKN3 TMEM165 CD55 MCF2L-AS1 ZBTB25 SMYD4 WDR35
TEX26 CBR1 NEBL-AS1 TMX2 WSCD1 BRAT1 FAM3B OSBPL2 ZNF227 CIART VPS33A
